Organism: Homo sapiens
Source: Rat Genome Database disease ontology annotations
Evidence codes: IAGP association of genotype and phenotype; ISO sequence orthology

Genes annotated directly (12):
- ABCC6 (ATP binding cassette subfamily C member 6): IAGP from ClinVar; IAGP from ClinVar PMID:10811882; IAGP from ClinVar PMID:10835642; 11 more
- AGXT2 (alanine--glyoxylate aminotransferase 2): IAGP PMID:24186881
- ALPL (alkaline phosphatase, biomineralization associated): IAGP from ClinVar PMID:10679946
- BAD (BCL2 associated agonist of cell death): ISO PMID:23658678
- BAK1 (BCL2 antagonist/killer 1): ISO PMID:23658678
- BAX (BCL2 associated X, apoptosis regulator): ISO PMID:23658678
- BBC3 (BCL2 binding component 3): ISO PMID:23658678
- CASP3 (caspase 3): ISO PMID:23658678
- EIF3E (eukaryotic translation initiation factor 3 subunit E): treatment, ISO PMID:21771896
- EPAS1 (endothelial PAS domain protein 1): treatment, ISO PMID:21771896
- MDM2 (MDM2 proto-oncogene): treatment, ISO PMID:23658678
- SIRT2 (sirtuin 2): ISO PMID:23658678

Disease: intermittent claudication
A symptom complex characterized by pain and weakness in SKELETAL MUSCLE group associated with exercise, such as leg pain and weakness brought on by walking. Such muscle limpness disappears after a brief rest and is often relates to arterial STENOSIS; muscle ISCHEMIA; and accumulation of LACTATE.
Identifier: DOID:3669
Synonyms: Charcot's syndrome; intermittent vascular claudication
Parent terms: is a arteriosclerosis; is a Signs and Symptoms
